# ribonucleoprotein complex assembly (GO:0022618)

Organism: Caenorhabditis elegans
Source: WormEnrichr library GO Biological Process AutoRIF
Set type: genes linked to the term through PubMed papers that mention both

Genes (23):
- ain-1 (ALG-1 INteracting protein)
- atf-6 (Transcription factor atf-6 homolog)
- cdk-1 (Cyclin-dependent kinase 1)
- cgh-1 (ATP-dependent RNA helicase cgh-1)
- disl-2 (DIS3-like exonuclease 2)
- exos-3 (Exosome complex component RRP40)
- gld-1 (Female germline-specific tumor suppressor gld-1)
- gld-2 (Poly(A) RNA polymerase gld-2;polynucleotide adenylyltransferase)
- let-711 (CCR4-NOT transcription complex subunit let-711)
- lin-14 (Protein lin-14)
- lin-41 (Protein lin-41)
- meg-1 (Protein meg-1)
- mrpl-36 (Ribosomal protein)
- oma-1 (CCCH-type zinc finger protein oma-1)
- oma-2 (CCCH-type zinc finger protein oma-2)
- pek-1 (Eukaryotic translation initiation factor 2-alpha kinase pek-1)
- sfa-1 (Branchpoint-bridging protein)
- smg-1 (Serine/threonine-protein kinase smg-1)
- smg-4 (UPF3 domain-containing protein)
- smg-6 (PIN domain-containing protein;PINc domain-containing protein)
- spn-4 (RRM domain-containing protein)
- uaf-2 (RNA-binding protein;Splicing factor U2AF 35 kDa subunit)
- wago-4 (Argonaute protein wago-4)
